# Tamoxifen metabolism

Organism: Homo sapiens
Source: miEAA, miRPathDB WikiPathways mature

microRNAs (1):
- hsa-miR-3191-5p
